Transcription factor: PAX5 (paired box 5)
Species: Homo sapiens
Database: ChEA3 tissue library, ovary
Content: genes co-expressed with the factor in samples of this tissue

Co-expressed genes (300):
OR2V2, RP11-452D12.1, IGHV1OR21-1, PAWRP1, IGHVII-26-2, RYKP1, OR7E10P, FAM151B, OR7E108P, CH17-212P11.8, RHOXF1, RP11-372K20.1, ZNF837, RP11-178L8.4, AL590762.11, AC004870.5, ALOX15P2, STK32A, TNRC18P3, RP11-759A9.2, NTRK1, RP11-812E19.12, CCDC60, SIDT1, PTMAP1,
IGKV3OR2-268, RP11-127H13.1, RP11-16P20.2, AC006539.3, NCF1, PRRT2, OR52M2P, SDHAP3, HECTD3, IGHV7-27, HMGB3P30, TMCC1, CSNK1A1P1, ARAP3, RPEP2, RP11-220H4.2, AC118758.1, PLEKHH3, CLCN4, AC254560.1, NOP14, RTL8B, KCNMB1, AC079753.4, OR7G3,
AQP10, ANKLE1, PHF23, RP11-1094M14.8, C22orf23, CMB9-22P13.1, RP1-317E23.6, GPRIN2, PCDHGC4, FHAD1, RP11-274M17.2, TPSAB1, FAXDC2, EEF1B2P5, PCDHA11, USP17L23, TBP, RAP1BP2, IGKV3-7, CAMK1G, RP11-505K1.1, IGHV1-2, AP000705.6, EVI5, GPAA1P2,
ROGDI, BBS5, ATOH8, B9D2, DUSP8P5, DOK6, MUC20, PROS2P, KDM8, IGLC6, ASPSCR1, WDR87, PIK3C3, ZNF648, ARL4AP1, CCDC120, NENFP2, ENHO, ISL1, TOX4, RPL18AP2, NOS2, PLBD2, ERG, GS1-259H13.7,
IGHV3-13, ZNF414, LPO, RP11-474N8.9, OR1K1, AP003068.18, RP11-1166P10.8, AC006042.8, IL18BP, DEF8, RP11-353N4.5, PIRT, AOAH, EEF1B2P1, CD163L1, FCRL3, SMARCC2, OR5BH1P, RHBDL2, SPAG16, GP2, IGHV7-34-1, VTA1P2, DHX58, RP11-96C23.11,
IGLV2-28, MARS1, AGAP14P, PCDHAC2, BEND5, MIDN, IGHV1-45, KLF2P4, CHAF1A, HSD3BP3, PLD2, PRELID1P4, CTIF, OR9K1P, MCOLN1, CIDEC, CORO1A, MICAL3, CFAP100, TRAF3, ST13P6, RP11-815I22.1, IGLVI-70, IGKV1-16, LDHBP1,
LRP8, NCDN, GCFC2, GOLGA8M, COL11A2, FBXL14, RPL26P9, AC121251.1, SHISA4, ACBD6, RP11-348A7.1, PIANP, ZMYND8, SHCBP1L, RP11-206L10.8, ZNF334, IGHV2-70, MYO1G, GLB1L3, ADCY4, CD27, DRC12, EMILIN2, ACAP1, IGLC5,
PSKH1, CRACD, CENPUP2, CNOT11, BNIPL, MRPS31P4, COX20P1, RPS27P15, SMIM11B, IGKV2D-30, EMC7, BEST4, RP11-24C14.1, ZBP1, ZC3H12A, SLC2A3P2, SLC45A1, MX1, ANKRD17, MATCAP1, RP11-443F16.1, SNX18P9, DDX23, ACAA1, HNRNPA1P7,
HRK, RP11-812E19.9, ZNF335, AKR7L, MTND1P28, IGLV7-43, PEX14, PDP2, ITGB7, RLIMP2, IGHV1OR15-1, RP11-294C11.4, FGF9, AC083875.2, RP11-382B18.3, ANKDD1B, CDC42EP5, ZNF552, PLCXD3, AC005838.2, MTND1P2, ANOS1, AC233755.1, WNT8A, CWC15,
IGHV3OR16-8, DHX38, RP11-361M4.1, LETM1P2, GPRC5C, PDE4C, FOXD2, SIGLEC8, PRKCE, PATL2, ADGRF2P, SLC30A3, MMP15, RAB1C, TYW2, GABRA4, NDUFA3P2, AVPR1A, AC254995.1, C1QTNF1, VWA5B1, SCAMP5, TLR9, ZNF321P, TP53I11,
LZTS2, CPPED1, ARHGEF9, EML3, SLC30A1, FAM220A, RASSF1, N4BP1, ERN1, RP11-126O22.11, PTMA, TRIM41, WTIP, RP11-1007J8.1, CBFA2T3, RP1-130L23.1, CIITA, TMPRSS13, GGT5, HES2, PFAS, WFDC8, RP11-157G21.2, CARD11, ZBED5,
CCDC180, OR2F2, ELN, EIF3LP1, ORMDL3, HDHD5, AGAP7P, RTEL1, CCNJP2, CTC-281F24.3, YPEL5P1, RP11-632K20.6, TYMP, WT1, SPATA20, TASL, RPS10-NUDT3, PCDHGA2, FDFT1, SEMA4A, EFNB1, MARK2, CC2D1B, GMPPA, LRRC8B
